GO term: defense response to protozoan
Species: Sus scrofa
Database: Gene Ontology annotations
Description: Reactions triggered in response to the presence of a protozoan that act to protect the cell or organism.
Identifier: GO:0042832
Synonyms: defence response to pathogenic protozoa; defence response to protozoa; defence response to protozoon; defense response to pathogenic protozoa; defense response to protozoa; defense response to protozoon
Parent terms: is a response to protozoan; is a defense response to other organism
Aspect: biological process
Evidence codes: IBA biological aspect of ancestor; IEA electronic annotation

Genes annotated directly: involved in, IBA (5):
- LOC100523310 (guanylate-binding protein 6)
- GBP2 (guanylate binding protein 2, interferon-inducible)
- LOC100155195 (guanylate-binding protein 7)
- LOC102161784 (guanylate-binding protein 6)
- LOC100523668 (guanylate-binding protein 2-like)

Genes annotated directly: involved in, IEA (6):
BATF, BATF2, CCDC88B, GBP1, IRF4, NKG7
